# TG(18:3(6Z,9Z,12Z)/16:1(9Z)/18:4(6Z,9Z,12Z,15Z))

Organism: Homo sapiens
Source: Harmonizome dataset HMDB Metabolites of Enzymes
Set type: metabolite
Association: protein-metabolite associations by manual literature curation
Measurement: association by literature curation

Genes (34):
APOA1, APOA4, APOA5, APOB, APOC3, APOE, CD36, CEL, CES1, CETP, CPT1A, CPT1B, CPT2, DGAT1, DGAT2, LIPA, LIPC, LIPE, LIPF, LIPG, LPL, MGLL, MOGAT1, MOGAT2, MOGAT3,
MTTP, P4HB, PLB1, PNLIP, PNLIPRP1, PNLIPRP2, PNPLA3, PNPLA4, SLC27A1

Link: http://www.hmdb.ca/metabolites/HMDB52965
